nucleotidyltransferase activity
Aspergillus nidulans FGSC A4, Gene Ontology annotations

Catalysis of the transfer of a nucleotidyl group from one compound (donor) to another (acceptor).

Identifier: GO:0016779
Parent terms: is a transferase activity, transferring phosphorus-containing groups
Child terms with annotated genes: deoxycytidyl transferase activity (1); DNA polymerase activity (34); L-threonylcarbamoyladenylate synthase activity (1); adenylyltransferase activity (21); cytidylyltransferase activity (5); guanylyltransferase activity (5); uridylyltransferase activity (4); RNA polymerase activity (23)
Aspect: molecular function
Evidence codes: IBA biological aspect of ancestor; IEA electronic annotation

Genes annotated directly (1):
- uba4: enables, IBA; IEA

Genes annotated directly: enables, IEA (26):
ANIA_00368, ANIA_00376, ANIA_00450, ANIA_00874, ANIA_01231, ANIA_01305, ANIA_01745, ANIA_02616, ANIA_02661, ANIA_02670, ANIA_02711, ANIA_02714, ANIA_02724, ANIA_02796, ANIA_03753, ANIA_03909, ANIA_04439, ANIA_05254, ANIA_05470, ANIA_06298, ANIA_07845, ANIA_08576, ANIA_08648, ANIA_10649, ANIA_10924,
ncs2

Further genes annotated to more specific terms (68):
- ANIA_07754 (DUF3431 domain-containing protein)
- ANIA_06558 (DNA-directed RNA polymerase core subunit RPC19)
- ANIA_04789 (DNA-directed DNA polymerase zeta catalytic subunit REV3)
- ANIA_06114 (type-X family DNA polymerase)
- ANIA_10196 (DUF3431 domain-containing protein)
- ANIA_07308 (uncharacterized protein)
- ANIA_11183 (DNA-directed RNA polymerase core subunit RPB10)
- ANIA_03933 (DNA-directed RNA polymerase I core subunit RPA135)
- ANIA_00716 (phosphatidate cytidylyltransferase)
- ANIA_00321 (DNA-directed RNA polymerase III core subunit RET1)
- ANIA_04790 (protein rrpB)
- ANIA_04678 (DNA-directed DNA polymerase eta)
- ANIA_00809 (DNA-directed RNA polymerase II core subunit RPO21)
- sC (sulfate adenylyltransferase)
- ANIA_04303 (ethanolamine-phosphate cytidylyltransferase)
- ANIA_06252 (DNA-directed RNA polymerase II core subunit RPB3)
- ANIA_02473 (DUF3431 domain-containing protein)
- ANIA_08443 (DUF3431 domain-containing protein)
- ANIA_03033 (DNA primase subunit PRI1)
- ANIA_04219 (DNA-directed RNA polymerase III core subunit RPC11)
- cds1 (phosphatidate cytidylyltransferase)
- ANIA_10771 (L-threonylcarbamoyladenylate synthase)
- mpg1
- ANIA_01694 (putative pantetheine-phosphate adenylyltransferase)
- ANIA_00040 (DNA-directed DNA polymerase gamma MIP1)
- ANIA_03442 (uncharacterized protein)
- ANIA_09094 (UDP-N-acetylglucosamine diphosphorylase)
- ANIA_10970 (DNA-directed RNA polymerase I core subunit RPA12)
- ANIA_10316 (DNA-directed RNA polymerase III core subunit RPO31)
- ANIA_10256 (uncharacterized protein)
- ugp1 (UTP glucose-1-phosphate uridylyltransferase)
- ANIA_11033 (DUF3431 domain-containing protein)
- ANIA_07325 (DNA-directed DNA polymerase delta POL3)
- ANIA_03778 (protein cnxE)
- ANIA_01498 (putative bis(5'-nucleosyl)-tetraphosphatase)
- ANIA_01357 (choline-phosphate cytidylyltransferase)
- ANIA_04289 (uncharacterized protein)
- ANIA_07748 (protein cutA)
- ANIA_07609 (DNA-directed RNA polymerase)
- ANIA_04269 (DNA-directed RNA polymerase II core subunit RPB11)
- ANIA_02717 (protein rrpC)
- ANIA_10755 (DNA-directed DNA polymerase alpha catalytic subunit POL1)
- ANIA_05694 (protein cutB)
- ANIA_04797 (telomere repeat binding factor family protein)
- ANIA_01447 (DNA-directed RNA polymerase III subunit RPC25)
- ANIA_02446 (putative DNA polymerase delta subunit 4)
- ANIA_09120 (DNA-directed RNA polymerase II core subunit RPB2)
- ANIA_07473 (uncharacterized protein)
- ANIA_02415 (DNA-directed RNA polymerase core subunit RPC40)
- ANIA_01911 (mannose-1-phosphate guanylyltransferase)
- ANIA_05227 (GAG-pre-integrase domain-containing protein)
- ANIA_00804 (tRNA guanylyltransferase)
- ANIA_02635 (uncharacterized protein)
- ANIA_00752 (DNA-directed RNA polymerase core subunit RPB5)
- ANIA_03373 (Y-family DNA polymerase)
- ANIA_11406 (Rpo12/RPC10 RNA polymerase subunit family protein)
- ANIA_05110 (YdiU domain protein)
- ANIA_02747 (DNA-directed RNA polymerase core subunit RPO26)
- ANIA_00260 (DNA primase subunit PRI2)
- ANIA_00591 (FMN adenylyltransferase)
- pol2
- ANIA_09038 (molybdopterin molybdotransferase MoeA)
- ANIA_05620 (putative DNA polymerase iota)
- ANIA_00192 (DNA-directed RNA polymerase core subunit RPB8)
- ANIA_04057 (RNA 5'-triphosphatase domain-containing protein)
- ANIA_01521 (DNA-directed RNA polymerase II subunit RPB7)
- ANIA_06182 (UDP-glucose:hexose-1-phosphate uridylyltransferase)
- ANIA_05855 (putative phosphorylase)
